Other conditions of brain
Homo sapiens, Enrichr library PheWeb 2019

Set type: genes mapped to variants associated with a trait
Resource: http://pheweb.sph.umich.edu/

Genes (15):
- CATSPER3 (cation channel sperm associated 3)
- CHD6 (chromodomain helicase DNA binding protein 6)
- CNEP1R1 (CTD nuclear envelope phosphatase 1 regulatory subunit 1)
- CYRIA (CYFIP related Rac1 interactor A)
- MACF1 (microtubule actin crosslinking factor 1)
- MED10 (mediator complex subunit 10)
- NEGR1 (neuronal growth regulator 1)
- NRP2 (neuropilin 2)
- NTRK2 (neurotrophic receptor tyrosine kinase 2)
- PCBD2 (pterin-4 alpha-carbinolamine dehydratase 2)
- POC5 (POC5 centriolar protein)
- RAD51AP2 (RAD51 associated protein 2)
- RNF144A (ring finger protein 144A)
- TCF21 (transcription factor 21)
- YTHDF3 (YTH N6-methyladenosine RNA binding protein F3)
